# PMC11172514__F1

Organism: Homo sapiens
Source: Harmonizome dataset PFOCR Pathway Figure Associations 2024
Set type: pathway
Association: protein-pathway associations extracted from figures in published literature
Measurement: association by literature curation

The mechanism regulating NLRP3 inflammasome activation in canonical, non-canonical, and alternate pathway (Pathway Figure Optical Character Recognition, )

Genes (11):
- CASP1 (caspase 1)
- CASP8 (caspase 8)
- FADD (Fas associated via death domain)
- GSDMD (gasdermin D)
- IRAK1 (interleukin 1 receptor associated kinase 1)
- IRAK4 (interleukin 1 receptor associated kinase 4)
- MYD88 (MYD88 innate immune signal transduction adaptor)
- NEK7 (NIMA related kinase 7)
- NLRP3 (NLR family pyrin domain containing 3)
- TAB2 (TGF-beta activated kinase 1 (MAP3K7) binding protein 2)
- TRAF6 (TNF receptor associated factor 6)

Study: PMC11172514
Link: https://pfocr.wikipathways.org/figures/PMC11172514__F1.html
